AU565_BREAST
Homo sapiens, Harmonizome dataset CCLE Cell Line Proteomics

Invasive Breast Carcinoma cell line (Cancer Cell Line Encyclopedia)

Link: https://depmap.org/portal/cell_line/AU565_BREAST
Set type: cell line
Association: gene-cell line associations by differential expression of genes across cell lines
Measurement: protein expression by mass spectrometry

Genes (331):
DOHH CKS2 NFE2L1 TEAD1 IGHMBP2 HERPUD2 SCD5 CASP5 PCYOX1L DAPK1 LIMA1 TLCD4 PNISR USP38 STRIP2 NECTIN3 ANP32E PHF1 SSX2IP CDH13 USP40 HACD3 LAMTOR3 SF3B4 H2AC18
UNC119 SLC5A6 FLT4 CTBP1 CREB1 C14orf119 FGGY SPRY1 PHACTR4 GSDME CHTF8 AARSD1 ZNHIT6 TUBB4A DGKA PES1 APOC3 SRSF1 LSAMP MCM2 PLEKHG3 ACTN1 CORO2B FNBP1 ANKRD44
TMEM184C SAMD4B HNRNPK ILRUN SFPQ U2SURP HMG20B RANBP17 FCHSD1 ZBTB24 LRCH1 AFAP1L1 HBE1 DHX9 SCP2 SLC25A20 EPN2 RHOF MMP15 SCLY MAGI1 PYGO2 PDHB CBFA2T2 STARD3NL
FBXO28 SNX24 RRBP1 TEAD2 CCDC85B THBS2 GARRE1 MTMR14 CRKL STON1 CTPS2 MRM3 COX5B LTO1 ESS2 RPRD2 EIF3H IKZF4 PDE1C JMJD1C SMN1 SPEN IDH3A FKBP8 HK2
ANK3 COTL1 CORO1B PTEN NOL9 PIBF1 ARL8A JAG1 SPATA20 ERO1B YIPF1 TRAF3IP2 NUDT22 NDUFAF6 MED14 SLC39A10 RPRD1A PIP4K2B HSPH1 SP4 RYBP PI4KB CCNT2 BLM MFF
CMC4 BDH2 XXYLT1 GOLGA7B PEG10 UBN2 NIPSNAP3B ERRFI1 FAM162A RERE ARHGAP11A ZCCHC24 ALPL RAN AIF1 LRRC8A BET1 RBM33 TUBB6 CNOT12 MAPK13 FGD4 ARHGAP45 XPC HEXIM1
PUS3 GARS1 MTRF1L BRD3 BRK1 MTHFD2 SLC12A4 AJUBA ARLN CYCS AP2S1 DIPK2A PLCB3 TSPAN1 SPAG1 PPP1R12A ZBTB11 CTBS METAP2 GLYR1 CAT SP100 ST3GAL2 VPS26C RPL27A
SPIN1 ZC3HAV1 HAUS1 TAF4 PDCD6 FAT3 EP400 POC5 SEPTIN9 PDZD11 NDUFS1 PNKD TANGO2 CBLB CUL4B ZSWIM9 CNBP PCNP ICE1 BMS1 LRP6 CUEDC2 SEC61A1 CCN3 NCEH1
CORO7 ALB ACAT1 HAGHL ECPAS EPS8 INTS9 DDB1 NFKB1 TPPP3 CCDC50 YWHAG MRPL42 PKHD1L1 RABL2B ARSB FEM1B B4GALT3 ITPR2 AAMDC SEC11A TRAPPC1 SDR39U1 RMI1 THAP12
BCKDK POLDIP2 TTC3 MED29 MYO10 SNRNP70 ATAD5 ITSN2 SLIT1 SSR3 PIF1 CD59 PDLIM4 SF3B5 MPHOSPH6 SPTAN1 EIF3C MDN1 CCNC DEK KIDINS220 CA8 CALD1 MCC CGGBP1
OSBPL6 THUMPD1 CHEK1 C1orf174 DNAJC12 FOSL1 CSTF2 GPX3 VAPB GART DDX42 YEATS2 TYSND1 FKBP11 CHCHD6 CTNNAL1 KBTBD11 TBCD RBMXL3 CAPN2 GPC1 ZBTB4 MGP STEEP1 SPCS1
GLRX5 RAB9A CPSF2 CD47 VRK3 UCHL3 MZT1 HSD17B10 RTN1 AIMP1 FIG4 UROD RASEF HLA-A NHERF2 HERC5 PRKD3 POMT1 RBPJ MAOA NECAP1 GMEB2 ZC3H12C PCDHB2 RPL10A
SAR1B MAP4 FLNB PPP1R7 KCNN4 ROCK2 ZCCHC8 CALB2 ESCO1 ARB2A AMPD2 THAP4 SMARCAL1 DPCD HSPA9 MSN CDH4 ZFP36L1 TMPO ALDH4A1 NRCAM CIT CDS2 MACROH2A2 WWC2
CA13 CIAO2A RPS19 TIMM9 JMJD8 URI1
